Organism: Mus musculus
Source: miEAA, miRWalk GO mature

microRNAs (29):
- mmu-miR-503-5p
- mmu-miR-196a-5p
- mmu-miR-16-5p
- mmu-miR-449a-5p
- mmu-miR-17-5p
- mmu-miR-362-5p
- mmu-miR-466h-5p
- mmu-miR-181a-5p
- mmu-miR-15a-5p
- mmu-miR-23a-3p
- mmu-miR-103-3p
- mmu-miR-34a-5p
- mmu-miR-181a-1-3p
- mmu-miR-497a-5p
- mmu-miR-195a-5p
- mmu-miR-758-3p
- mmu-miR-19b-3p
- mmu-miR-30e-5p
- mmu-miR-210-3p
- mmu-miR-340-5p
- mmu-miR-9-5p
- mmu-miR-34c-5p
- mmu-miR-324-3p
- mmu-miR-297a-5p
- mmu-miR-26a-5p
- mmu-miR-23b-3p
- mmu-miR-541-5p
- mmu-miR-223-3p
- mmu-miR-134-5p

microRNA set: GO0040018 positive regulation of multicellular organism growth
